Gene set: Frontonasal dysplasia-alopecia-genital anomalies syndrome ORPHA:228390
Species: Homo sapiens
Database: Enrichr library Orphanet Augmented 2021
Set type: genes associated with a disease
Resource: http://www.orphadata.org/

Genes (101):
MSX1 EN2 VAX2 ALX1 DLX1 EMILIN3 HOXC6 HOXC8 TFAP2A ZIC2 HOXD10 SMAD6 LARP6 PTPRS PHKA1 TUB SIX4 ADRA2C BOC GLI2 RIMS4 CERS1 HOXB13 ALX4 DNM1P51
TEAD1 LIFR EN1 MPP2 HOXA13 ZFHX4 EEF1A2 TEAD4 NR2F2 ZIC5 HSPA12A LBX1 HOXC13 ARHGEF25 TBX18 SHOX2 HOXD13 FZD9 IRX5 SIX1 DLX2 TWIST1 ANTXR1 MPP3 PRAME
STC2 GXYLT2 TBX1 HMX1 SAMD11 CHST3 FOXF2 HOXC5 FOXRED2 HOXC9 ASPNAT FAT1 FOXD1 KIF7 HOXC12 AMOTL1 OBSL1 VAX1 FKBP10 P3H4 GTF2IRD1 C1QL4 DUSP9 SP9 FOXD3
SLC26A10P CSPG5 HOXC11 KIRREL1 ENAH SUSD5 B4GALNT1 RADIL POPDC3 PTPRU CDON PITX2 PYGO1 TBX3 LMX1B RBFOX2 MAP1B CSPG4P11 FOXC1 GBX2 HOXC10 MYH10 ACACA GPR161 HOXD11
MEIS3
